Organism: Danio rerio
Source: Gene Ontology annotations
Aspect: molecular function
Evidence codes: IEA electronic annotation

Genes annotated directly: enables, IEA (13):
- gnat2 (G protein subunit alpha transducin 2)
- gna15.3 (G protein subunit alpha 15, tandem duplicate 3)
- gnas (GNAS complex locus)
- gna11b (G protein subunit alpha 11b)
- gna15.2 (G protein subunit alpha 15, tandem duplicate 2)
- gnaq (G protein subunit alpha q)
- gna15.4 (G protein subunit alpha 15, tandem duplicate 4)
- gnaz (G protein subunit alpha z)
- gna15.1 (G protein subunit alpha 15, tandem duplicate 1)
- gna14a (G protein subunit alpha 14a)
- gna11a (G protein subunit alpha 11a)
- gna12b
- gnal2 (guanine nucleotide binding protein (G protein), alpha activating activity polypeptide, olfactory type 2)

GO term: G-protein beta/gamma-subunit complex binding
Binding to a complex of G-protein beta/gamma subunits.
Identifier: GO:0031683
Parent terms: is a protein-containing complex binding
